Tgfb1i1 (transforming growth factor beta 1 induced transcript 1)
Mus musculus, TFLink, small-scale evidence

Targets (6):
- Tgfb1 (transforming growth factor, beta 1): inferred by curator [TRRUST]; PMID 18762808, 29087512
- Rgcc (regulator of cell cycle): inferred by curator [TRRUST]; PMID 21613609, 29087512
- Ccl2 (C-C motif chemokine ligand 2): inferred by curator [TRRUST]; PMID 29087512, 14752027
- Tpt1 (tumor protein, translationally-controlled 1): inferred by curator [TRRUST]; PMID 29087512, 14755691
- Ar (androgen receptor): inferred by curator [TRRUST]; PMID 29087512, 10075738
- Acvr1 (activin A receptor, type 1): inferred by curator [TRRUST]; PMID 18762808, 29087512
